Organism: Homo sapiens
Source: Harmonizome dataset HMDB Metabolites of Enzymes
Set type: metabolite
Association: protein-metabolite associations by manual literature curation
Measurement: association by literature curation

Genes (77):
ABCB4, APOA5, ARFGAP1, ATP10A, ATP10B, ATP10D, ATP11A, ATP11B, ATP11C, ATP8A1, ATP8A2, ATP8B1, ATP8B2, ATP8B3, ATP8B4, ATP9A, BDH1, CEPT1, CHKA, CHPT1, CLC, LCAT, LPCAT1, LPCAT2, LPCAT3,
LRAT, LYPLA1, LYPLA2, MOGAT2, PCTP, PCYT1A, PCYT1B, PEBP1, PEBP4, PEMT, PITPNA, PITPNB, PITPNM1, PITPNM2, PITPNM3, PLA2G10, PLA2G12A, PLA2G12B, PLA2G15, PLA2G1B, PLA2G2A, PLA2G2C, PLA2G2D, PLA2G2E, PLA2G2F,
PLA2G3, PLA2G4A, PLA2G4B, PLA2G4C, PLA2G4D, PLA2G4E, PLA2G4F, PLA2G5, PLA2G6, PLB1, PLCD3, PLD1, PLD2, PLD3, PLD4, PLD6, PLSCR1, PLSCR2, PLSCR3, PLSCR4, PLSCR5, PLTP, PNPLA6, PTDSS1, SCGB1A1,
SGMS1, SGMS2

Gene list: PC(18:1(11Z)/14:0)
Link: http://www.hmdb.ca/metabolites/HMDB08064
